Scheuermann's disease
Rattus norvegicus, Rat Genome Database disease ontology annotations

An osteochondrosis that results in abnormal bone growth and curvature located in thoracic vertebral column.

Identifier: DOID:13300
Synonyms: adolescent kyphoses; Adolescent Kyphosis; juvenile kyphoses; Juvenile Kyphosis; juvenile osteochondritis of the spine; juvenile osteochondrosis of Scheurermann
Parent terms: is a kyphosis; is a Spinal Osteochondrosis
Evidence codes: ISO sequence orthology; ISS sequence or structural similarity

Genes annotated directly (3):
- Clec3b (C-type lectin domain family 3, member B): ISS from MouseDO
- Myt1l (myelin transcription factor 1-like): ISO from ClinVar PMID:25741868
- Nfix (nuclear factor I X): ISS from MouseDO
